# Warsaw breakage syndrome

Organism: Mus musculus
Source: Alliance of Genome Resources disease annotations
Evidence codes: IEA electronic annotation

A syndrome mainly characterized by severe congenital microcephaly, growth restriction, and sensorineural hearing loss due to cochlear hypoplasia and that has material basis in homozygous or compound heterozygous mutation in the DDX11 gene on chromosome 12p11.

Associated genes (1):
- Ddx11 (DEAD/H box helicase 11): implicated via orthology, IEA based on CHL1 (Sce), DDX11 (Hsa), ddx11 (Dre)

Identifier: DOID:0060535
Synonyms: WABS
Parent terms: is a autosomal recessive disease; is a syndrome; is a Chromosome Breakage
